Phenotype: embryonic growth arrest
Species: Mus musculus
Database: Mouse Genome Informatics, Mammalian Phenotype annotations of single-gene genotypes
Description: the cessation of development beyond a particular stage
Identifier: MP:0001730
Synonyms: arrested embryonic development
Parent terms: is a abnormal embryo development
Child terms with annotated genes: failure of zygotic cell division (18)

Genes whose perturbation gives this phenotype (332):
- 2700049A03Rik: 2700049A03Rik<tm1.2Arte>/2700049A03Rik<tm1.2Arte> PMID:21750036
- 38dlp: 38dlp/38dlp PMID:15755804
- Aatf: Aatf<Gt(pGT1.8geo)3Pgr>/Aatf<Gt(pGT1.8geo)3Pgr> PMID:11071758; Aatf<em1(IMPC)J>/Aatf<em1(IMPC)J>
- Abca1: Abca1<tm1Wpfl>/Abca1<tm1Wpfl> PMID:10980140
- Acaca: Acaca<tm1Sjw>/Acaca<tm1Sjw> PMID:16103361
- Actr3: Actr3<Gt(A009F03)Vau>/Actr3<Gt(A009F03)Vau> PMID:18035060
- Actr8: Actr8<tm1.1(KOMP)Vlcg>/Actr8<tm1.1(KOMP)Vlcg>
- Acvr1: Acvr1<tm1Bhr>/Acvr1<tm1Bhr> PMID:10479450; Acvr1<tm1Bhr>/Acvr1<tm1Bhr> PMID:17117439; Acvr1<tm1.1Vk>/Acvr1<tm1.1Vk> PMID:17117439
- Acvr1b: Acvr1b<tm1Enl>/Acvr1b<tm1Enl> PMID:9512518
- Acvrl1: Acvrl1<tm1Dyl>/Acvrl1<tm1Dyl> PMID:11062473
- Afdn (afadin, adherens junction formation factor): Afdn<tm1Mrcr>/Afdn<tm1Mrcr> PMID:10469590
- Ago2: Ago2<Gt(XE344)Byg>/Ago2<Gt(XE344)Byg> PMID:17418524
- Aldh1a2: Aldh1a2<grim>/Aldh1a2<grim> PMID:22319578
- Alg5: Alg5<nero>/Alg5<nero> PMID:15755804
- Amd1: Amd1<tm1Kiga>/Amd1<tm1Kiga> PMID:11856372
- amiko: amiko/amiko PMID:21559415
- Amn: Amn<amn>/Amn<amn> PMID:8660894; Amn<amn>/Amn<amn> PMID:11279523; Amn<tm1Ehl>/Amn<tm1Ehl> PMID:11279523
- Aph1a: Aph1a<tm1Pcw>/Aph1a<tm1Pcw> PMID:15634781
- Aplnr: Aplnr<tm1.1Tq>/Aplnr<tm1.1Tq> PMID:19767528
- Arap3: Arap3<tm1.2Sve>/Arap3<tm1.2Sve> PMID:20978237
- Arc: Arc<tm1Amt>/Arc<tm1Amt> PMID:10727859
- Arid1a (AT-rich interaction domain 1A): Arid1a<tm1.2Zhwa>/Arid1a<tm1.2Zhwa> PMID:18448678; Arid1a<m1Mag>/Arid1a<m1Mag> PMID:23129809
- Arpp19: Arpp19<tm1d(KOMP)Mbp>/Arpp19<tm1d(KOMP)Mbp> PMID:30626720
- Asb4: Asb4<tm1.2Cpat>/Asb4<tm1.2Cpat> PMID:24586788
- Ate1: Ate1<tm1Avar>/Ate1<tm1Avar> PMID:12098698; Ate1<tm1Akas>/Ate1<tm1Akas> PMID:18948421
- Aurka: Aurka<Gt(XQ0149)Wtsi>/Aurka<Gt(XQ0149)Wtsi> PMID:18801727
- Axin2: Axin2<canp>/Axin2<canp> PMID:21555575
- Bcl9l: Bcl9l<tm1Taki>/Bcl9l<tm1Taki> PMID:22109522
- Becn1: Becn1<tm1Htz>/Becn1<tm1Htz> PMID:14657337
- Bmp10: Bmp10<tm1Shou>/Bmp10<tm1Shou> PMID:23812757
- Bmpr2: Bmpr2<tm1Kmi>/Bmpr2<tm1Kmi> PMID:10772805
- Borcs6 (BLOC-1 related complex subunit 6): Borcs6<tm1.1(KOMP)Vlcg>/Borcs6<tm1.1(KOMP)Vlcg>
- Bptf: Bptf<Gt(A012C04)Wrst>/Bptf<Gt(A012C04)Wrst> PMID:18794365; Bptf<Gt(XG023)Byg>/Bptf<tm1.2Cwu> PMID:18974875; Bptf<Gt(XG023)Byg>/Bptf<Gt(XG023)Byg> PMID:18974875
- Brpf1: Brpf1<tm1b(EUCOMM)Wtsi>/Brpf1<tm1b(EUCOMM)Wtsi> PMID:24646517
- Btaf1 (B-TFIID TATA-box binding protein associated factor 1): Btaf1<m1Fme>/Btaf1<Gt(RRF308)Byg> PMID:21419221
- Cables2: Cables2<tm1(KOMP)Vlcg>/Cables2<tm1(KOMP)Vlcg> PMID:33949947
- Ccdc59: Ccdc59<em1(IMPC)J>/Ccdc59<em1(IMPC)J>
- Ccna2: Ccna2<tm1Sot>/Ccna2<tm1Sot> PMID:8988174
- Cd2bp2: Cd2bp2<tm1.2Tbh>/Cd2bp2<tm1.2Tbh> PMID:26082520
- Cdh1: Cdh1<tm1.1Mpst>/Cdh1<tm1.1Mpst> PMID:20652949
- Cdh5: Cdh5<tm1.1Pec>/Cdh5<tm1.1Pec> PMID:10428027; Cdh5<tm1Pec>/Cdh5<tm1Pec> PMID:10428027; Cdh5<tm2Pec>/Cdh5<tm2Pec> PMID:10428027
- Cdk11b: Cdk11b<tm1Vjk>/Cdk11b<tm1Vjk> PMID:15060143
- Cdx2 (caudal type homeobox 2): Cdx2<tm1.2Aral>/Cdx2<tm1Fbe> PMID:22992952
- Cenpo: Cenpo<tm1b(KOMP)Mbp>/Cenpo<tm1b(KOMP)Mbp>
- Cep120: Cep120<tm1.2Blnw>/Cep120<tm1.2Blnw> PMID:25251415
- Cep20: Cep20<tm1.1(KOMP)Vlcg>/Cep20<tm1.1(KOMP)Vlcg> PMID:33686659
- Chaf1a: Chaf1a<tm1Ger>/Chaf1a<tm1Ger> PMID:17083276
- Chchd4: Chchd4<Gt(IST11943B12)Tigm>/Chchd4<Gt(IST11943B12)Tigm> PMID:26004228
- Chd7: Chd7<tm2a(EUCOMM)Wtsi>/Chd7<tm2a(EUCOMM)Wtsi> PMID:24293546; Chd7<em1Jiao>/Chd7<em1Jiao> PMID:33127760
- Chd8: Chd8<tm1Kei>/Chd8<tm1Kei> PMID:15367660
- Clpx: Clpx<tm1.1(KOMP)Vlcg>/Clpx<tm1.1(KOMP)Vlcg>
- Clspn: Clspn<tm1(KOMP)Vlcg>/Clspn<+> PMID:36240068
- Col1a1: Col1a1<Mov13>/Col1a1<Mov13> PMID:6825169
- Cops5: Cops5<tm1Jka>/Cops5<tm1Jka> PMID:15299027
- Cox17 (cytochrome c oxidase assembly protein 17, copper chaperone): Cox17<tm1Kako>/Cox17<tm1Kako> PMID:12370308
- Cpap: Cpap<tm1d(EUCOMM)Wtsi>/Cpap<tm1d(EUCOMM)Wtsi> PMID:24706806; Cpap<tm1b(EUCOMM)Wtsi>/Cpap<tm1b(EUCOMM)Wtsi> PMID:24706806
- Crebbp: Crebbp<Gt(U-San)112Imeg>/Crebbp<Gt(U-San)112Imeg> PMID:10216070
- Cripto: Cripto<tm1.1Gmin>/Cripto<tm1.1Gmin> PMID:18268105; Cripto<tm1Eda>/Cripto<tm1Eda> PMID:18268105
- Csk (c-src tyrosine kinase): Csk<tm1Sia>/Csk<tm1Sia> PMID:8513497; Csk<tm2Sia>/Csk<tm2Sia> PMID:8513497
- Csnk2b: Csnk2b<tm1.2Bb>/Csnk2b<tm1.2Bb> PMID:12529396
- Ctcf: Ctcf<tm1.1Gfili>/Ctcf<tm1.1Gfili> PMID:22532833
- Ctps1: Ctps1<tm1d(KOMP)Wtsi>/Ctps1<tm1d(KOMP)Wtsi> PMID:38438357
- Cul1: Cul1<tmTye>/Cul1<tmTye> PMID:10531039
- Dcaf13: Dcaf13<em1Hyfn>/Dcaf13<em1Hyfn> PMID:30111536
- Dctn1: Dctn1<tm1Cai>/Dctn1<tm1Cai> PMID:18094236; Dctn1<tm1.1Cai>/Dctn1<tm1.1Cai> PMID:18094236
- Ddx11: Ddx11<cetus>/Ddx11<cetus> PMID:15755804; Ddx11<tm1Jiml>/Ddx11<tm1Jiml> PMID:22678773; Ddx11<cetus>/Ddx11<cetus> PMID:22678773; 1 more
- Ddx18: Ddx18<em1.1Shx>/Ddx18<em1.1Shx> PMID:31914400
- Ddx59: Ddx59<em1(IMPC)J>/Ddx59<em1(IMPC)J>
- Dicer1: Dicer1<tm1Ghan>/Dicer1<tm1Ghan> PMID:14528307; Dicer1<tm1.1Bdh>/Dicer1<tm1.1Bdh> PMID:16040801
- Dido1: Dido1<tm2Cmar>/Dido1<tm2Cmar> PMID:21660050
- Dld: Dld<tm1Ptl>/Dld<tm1Ptl> PMID:9405644
- Dlx3: Dlx3<tm1Mso>/Dlx3<tm1Mso> PMID:9874789
- dmpl: dmpl/dmpl PMID:15755804
- Dnaaf2: Dnaaf2<tm1.1(KOMP)Vlcg>/Dnaaf2<tm1.1(KOMP)Vlcg> PMID:31107948
- Dnajb6: Dnajb6<Gt(ROSABetageo)6AD1Jcc>/Dnajb6<Gt(ROSABetageo)6AD1Jcc> PMID:10021343
- Dnmt1: Dnmt1<tm1Jae>/Dnmt1<tm1Jae> PMID:1606615; Dnmt1<tm1Enl>/Dnmt1<tm1Enl> PMID:8898232; Dnmt1<tm2Enl>/Dnmt1<tm2Enl> PMID:17893328; 1 more
- Dolk: Dolk<em1(IMPC)J>/Dolk<em1(IMPC)J>
- e9.58a: e9.58a/e9.58a PMID:15755804
- e9.5a19c: e9.5a19c/e9.5a19c PMID:15755804
- Ehmt2 (euchromatic histone lysine N-methyltransferase 2): Ehmt2<tm1Yshk>/Ehmt2<tm1Yshk> PMID:12130538
- Elof1: Elof1<tm1.1(KOMP)Vlcg>/Elof1<tm1.1(KOMP)Vlcg> PMID:31276560
- Elp1: Elp1<Gt(BGB184)Byg>/Elp1<Gt(BGB184)Byg> PMID:19015235
- Emg1: Emg1<tm1Hdin>/Emg1<tm1Hdin> PMID:20858271
- Eno1: Eno1<Gt(ROSABetageo)1Ev>/Eno1<Gt(ROSABetageo)1Ev> PMID:9626503
- Eomes: Eomes<tm1Jrt>/Eomes<tm1Jrt> PMID:15788452; Eomes<tm1Apr>/Eomes<tm1Apr> PMID:10716450
- Ep300: Ep300<tm1Dli>/Ep300<tm1Dli> PMID:9590171
- Ep400 (E1A binding protein p400): Ep400<tm1Fuku>/Ep400<tm1Fuku> PMID:17535249
- Epb41l5: Epb41l5<lulu>/Epb41l5<lulu> PMID:15755804; Epb41l5<Gt(AE0088)Wtsi>/Epb41l5<Gt(AE0088)Wtsi> PMID:17507402; Epb41l5<Gt(XC282)Byg>/Epb41l5<lulu> PMID:17507402; 1 more
- Epcam: Epcam<Gt(RST556)Byg>/Epcam<Gt(RST556)Byg> PMID:20046825
- Ercc6l: Ercc6l<tm1.2Ajlc>/Y PMID:30232008
- essa1a: essa1a/essa1a PMID:15755804
- essa99j1: essa99j1/essa99j1 PMID:15755804
- essam2: essam2/essam2 PMID:15755804
- Exosc1: Exosc1<em1(IMPC)J>/Exosc1<em1(IMPC)J> PMID:37940010
- Ezh2: Ezh2<tm1.1Sho>/Ezh2<tm1.1Sho> PMID:18311137
- F2: F2<tm1Sjd>/F2<tm1Sjd> PMID:9636195
- f8ga: f8ga/f8ga PMID:15755804
- Fars2: Fars2<em1Chenk>/Fars2<em1Chenk> PMID:35794642; Fars2<em2Chenk>/Fars2<em2Chenk> PMID:35794642
- Fastkd5: Fastkd5<tm1.1(KOMP)Vlcg>/Fastkd5<tm1.1(KOMP)Vlcg>
- Fbl: Fbl<Gt(pGT1-3)1Jca>/Fbl<Gt(pGT1-3)1Jca> PMID:14612397
- Fbxw11: Fbxw11<tm1Nakay>/Fbxw11<tm1Nakay> PMID:26240281
- Fgf4: Fgf4<tm1Gol>/Fgf4<tm1Gol> PMID:7809630
- Fgfr1: Fgfr1<tm10.1Sor>/Fgfr1<tm10.1Sor> PMID:26341559
- Firrm: Firrm<em1.1Gpt>/Firrm<em1.1Gpt> PMID:37439366
- Fktn: Fktn<tm1Ttd>/Fktn<tm1Ttd> PMID:15837576
- Flii: Flii<tm1Hdc>/Flii<tm1Hdc> PMID:11971982
- Flt1: Flt1<tm2Msh>/Flt1<tm2Msh> PMID:15601855; Flt1<tm1Jrt>/Flt1<tm1Jrt> PMID:7596436
- Fxn: Fxn<tm1Mkn>/Fxn<tm1Mkn> PMID:10767347
- G6pdx: G6pdx<tm1Luz>/Y PMID:12169625
- Gata4: Gata4<tm1Eno>/Gata4<tm1Eno> PMID:9136933
- Gatad2a: Gatad2a<tm1Rnu>/Gatad2a<tm1Rnu> PMID:17565372
- Gclc (glutamate-cysteine ligase, catalytic subunit): Gclc<tm1Mwl>/Gclc<tm1Mwl> PMID:10805773
- Gcsh: Gcsh<em1(IMPC)H>/Gcsh<em1(IMPC)H> PMID:33569080
- Gins1: Gins1<tm1Ntak>/Gins1<tm1Ntak> PMID:16287864
- Gjc1: Gjc1<tm1.1Kni>/Gjc1<tm1.1Kni> PMID:10903175; Gjc1<tm1Kni>/Gjc1<tm1Kni> PMID:10903175
- Glrx3: Glrx3<tm1.1(KOMP)Vlcg>/Glrx3<tm1.1(KOMP)Vlcg>
- Gmnn: Gmnn<Gt(XT0615)Wtsi>/Gmnn<Gt(XT0615)Wtsi> PMID:16847348
- Gnl3: Gnl3<Gt(W223E05)Wrst>/Gnl3<Gt(W223E05)Wrst> PMID:17000755
- Grk2: Grk2<tm1.1Gwd>/Grk2<tm1.1Gwd> PMID:17008600
- Hacd2: Hacd2<tm1b(EUCOMM)Hmgu>/Hacd2<tm1b(EUCOMM)Hmgu> PMID:36693621
- Hand1: Hand1<tm1Jcc>/Hand1<tm1Jcc> PMID:9500551
- Hbs1l (Hbs1-like (S. cerevisiae)): Hbs1l<tm1d(KOMP)Wtsi>/Hbs1l<tm1d(KOMP)Wtsi> PMID:33899734
- Hdac1: Hdac1<MommeD5>/Hdac1<MommeD5> PMID:19099580
- Hif1a: Hif1a<tm1Jhu>/Hif1a<tm1Jhu> PMID:9436976; Hif1a<tm1.1Mcs>/Hif1a<tm1.1Mcs> PMID:16510872; Hif1a<tm1Pec>/Hif1a<tm1Pec> PMID:16510872
- Hira: Hira<tm1Pjs>/Hira<tm1Pjs> PMID:11884616
- Hlcs: Hlcs<em1(IMPC)J>/Hlcs<em1(IMPC)J>
- Hnf1b: Hnf1b<tm1Mya>/Hnf1b<tm1Mya> PMID:10518495; Hnf1b<tm1Sce>/Hnf1b<tm1Sce> PMID:10518496; Hnf1b<tm2Mya>/Hnf1b<tm2Mya> PMID:10518495
- Hnrnpc (heterogeneous nuclear ribonucleoprotein C): Hnrnpc<Gt(U3His)4A4Rul>/Hnrnpc<Gt(U3His)4A4Rul> PMID:10805751
- Hopx: Hopx<tm1Eno>/Hopx<tm1Eno> PMID:12297046
- Hormad1 (HORMA domain containing 1): Hormad1<tm1Rajk>/Hormad1<tm1Rajk> PMID:21079677
- Hsp90b1: Hsp90b1<tm1Yarg>/Hsp90b1<tm1Yarg> PMID:17634284
- Htt: Htt<tm1Szi>/Htt<tm1Szi> PMID:7550343; Htt<tm1Hay>/Htt<tm1Hay> PMID:7774020
- Hus1: Hus1<tm1.1Rsw>/Hus1<tm1.1Rsw> PMID:15919177
- Ift88: Ift88<fxo>/Ift88<tm1Rpw> PMID:14603322
- Ints1: Ints1<tm1Mnkm>/Ints1<tm1Mnkm> PMID:16807365
- Ipo11: Ipo11<tm1.1(KOMP)Vlcg>/Ipo11<tm1.1(KOMP)Vlcg>
- Isca1 (iron-sulfur cluster assembly 1): Isca1<tm1b(KOMP)Wtsi>/Isca1<tm1b(KOMP)Wtsi>
- Isl1: Isl1<tm1Tmj>/Isl1<tm1Tmj> PMID:8565076; Isl1<tm1Tmj>/Isl1<tm1Tmj> PMID:14667410
- Itgb1: Itgb1<tm2Son>/Itgb1<tm2Son> PMID:12620989
- Kansl3: Kansl3<em1(IMPC)J>/Kansl3<em1(IMPC)J> PMID:38769918
- Kat2a: Kat2a<tm1Nkt>/Kat2a<tm1Nkt> PMID:11027331
- Kat7: Kat7<tm1.2Avo>/Kat7<tm1.2Avo> PMID:21149574
- Kdm1a: Kdm1a<tm1.2Tche>/Kdm1a<tm1.2Tche> PMID:19098913
- Kif11: Kif11<Gt(XE579)Byg>/Kif11<Gt(XE579)Byg> PMID:17449012
- Kif16b: Kif16b<tm1.2Noh>/Kif16b<tm1.2Noh> PMID:21238925
- Kmt2b: Kmt2b<tm2.1Afst>/Kmt2b<tm2.1Afst> PMID:20808952; Kmt2b<tm2.1Afst>/Kmt2b<+> PMID:20808952
- Krit1: Krit1<tm1Dmar>/Krit1<tm1Dmar> PMID:14993192
- l4Jus26: l4Jus26/l4Jus26 PMID:19267930
- Lamtor1: Lamtor1<tm1Moka>/Lamtor1<tm1Moka> PMID:19177150
- Lbx1: Lbx1<tm1Thbr>/Lbx1<tm1Thbr> PMID:12522123
- Ldb1: Ldb1<tm1Lmgd>/Ldb1<tm1Lmgd> PMID:12490556
- Lias: Lias<tm1Mae>/Lias<tm1Mae> PMID:16135825
- Lims1: Lims1<tm1.2Chen>/Lims1<tm1.2Chen> PMID:15798193
- m1ec: m1ec/m1ec PMID:15755804
- Macf1: Macf1<tm1Liem>/Macf1<tm1Liem> PMID:16815997
- Map2k5: Map2k5<tm1Ctr>/Map2k5<tm1Ctr> PMID:15601854
- Mapk7: Mapk7<tm1Wnt>/Mapk7<tm1Wnt> PMID:12221099
- Mars2: Mars2<tm1.1(KOMP)Vlcg>/Mars2<tm1.1(KOMP)Vlcg>
- Max: Max<tm1Rdp>/Max<tm1Rdp> PMID:10640271
- Mcl1: Mcl1<tm1Sjk>/Mcl1<tm1Sjk> PMID:10640272
- Mcm10: Mcm10<tm1Hlee>/Mcm10<tm1Hlee> PMID:21693137
- Mesp1: Mesp1<tm3Ysa>/Mesp1<tm3Ysa> PMID:10393122
- Metap2: Metap2<tm1.2Ccr>/Metap2<tm1.2Ccr> PMID:16790550
- Mgat1: Mgat1<tm1Jxm>/Mgat1<tm1Jxm> PMID:8187759
- Mir592 (microRNA 592): Mir592<em1Jzhan>/Mir592<em1Jzhan> PMID:35365601
- Mre11a: Mre11a<tm1Dof>/Mre11a<tm1Dof> PMID:18854157
- Mrpl22: Mrpl22<tm1b(KOMP)Mbp>/Mrpl22<tm1b(KOMP)Mbp> PMID:32376682
- Mrpl3: Mrpl3<em1(IMPC)J>/Mrpl3<em1(IMPC)J> PMID:32376682
- Mrpl44: Mrpl44<em1(IMPC)J>/Mrpl44<em1(IMPC)J> PMID:32376682
- Mrps18c: Mrps18c<tm1.1(KOMP)Vlcg>/Mrps18c<tm1.1(KOMP)Vlcg> PMID:32376682
- Mrps22 (mitochondrial ribosomal protein S22): Mrps22<tm1.1(KOMP)Vlcg>/Mrps22<tm1.1(KOMP)Vlcg> PMID:32376682
- Mrps25: Mrps25<tm1.1(KOMP)Vlcg>/Mrps25<tm1.1(KOMP)Vlcg>
- Mtor (mechanistic target of rapamycin kinase): Mtor<tm1.1Koz>/Mtor<tm1.1Koz> PMID:15485918; Mtor<flat>/Mtor<flat> PMID:11707573
- Mycn: Mycn<tm1Par>/Mycn<tm1Par> PMID:1459449
- Myl1: Myl1<tm1Nros>/Myl1<tm1Nros> PMID:11884037
- Myl7: Myl7<tm1(cre)Krc>/Myl7<tm1(cre)Krc> PMID:14573518
- Nars2: Nars2<em1(IMPC)J>/Nars2<em1(IMPC)J>
- Nasp: Nasp<tm1Mgor>/Nasp<tm1Mgor> PMID:16728391
- Nckap1 (NCK-associated protein 1): Nckap1<khlo>/Nckap1<khlo> PMID:15755804; Nckap1<khlo>/Nckap1<khlo> PMID:16831833; Nckap1<Gt(XE068)Byg>/Nckap1<Gt(XE068)Byg> PMID:16831833; 1 more
- Ndufa9: Ndufa9<em1(IMPC)J>/Ndufa9<em1(IMPC)J>
- Ndufs8: Ndufs8<em1(IMPC)J>/Ndufs8<em1(IMPC)J>
- Nelfb: Nelfb<tm1.2Roli>/Nelfb<tm1.2Roli> PMID:19340312
- Noc3l: Noc3l<tm1Maim>/Noc3l<tm1Maim> PMID:23886952
- Nodal: Nodal<tm1Mku>/Nodal<tm1.1Mku> PMID:11311163; Nodal<TgR(MPSVNeo)413.dRob>/Nodal<TgR(MPSVNeo)413.dRob> PMID:7924997; Nodal<tm1Rob>/Nodal<tm1Rob> PMID:8610012; 2 more
- Notch1: Notch1<tm1Con>/Notch1<tm1Con> PMID:10879540; Notch1<tm1Rko>/Notch1<tm1Rko> PMID:10879540
- Npm1: Npm1<Gt(VICTR37)704Lex>/Npm1<Gt(VICTR37)704Lex> PMID:16199867
- Nrg1 (neuregulin 1): Nrg1<tm1Leth>/Nrg1<tm1Leth> PMID:8643489
- Nup133: Nup133<mermaid>/Nup133<mermaid> PMID:15755804
- Orc6: Orc6<em1(IMPC)J>/Orc6<em1(IMPC)J>
- Os: Os/Os PMID:4289631
- Osr1: Osr1<tm2.1Jian>/Osr1<tm2.1Jian> PMID:21462293
- Otx2: Otx2<tm1Sia>/Otx2<tm1Sia> PMID:7590242
- Pagr1a: Pagr1a<tm1Kaig>/Pagr1a<tm1Kaig> PMID:24633704
- Paxip1: Paxip1<tm1Gdr>/Paxip1<tm1Gdr> PMID:12588986
- Pcyt1a: Pcyt1a<tm1.1Irt>/Pcyt1a<tm1.1Irt> PMID:15798219
- Pdcd10: Pdcd10<tm1.1Kwhi>/Pdcd10<tm1.1Kwhi> PMID:21490399
- Pdcd2: Pdcd2<tm1Jcs>/Pdcd2<tm1Jcs> PMID:20813103
- Pelo: Pelo<tm1Imad>/Pelo<tm1Imad> PMID:12556505
- Pes1: Pes1<tm1Sad>/Pes1<tm1Sad> PMID:12237316
- Pgap6 (post-glycosylphosphatidylinositol attachment to proteins 6): Pgap6<tm1Osb>/Pgap6<tm1Osb> PMID:27881714
- Pik3c3 (phosphatidylinositol 3-kinase catalytic subunit type 3): Pik3c3<tm1.1Fawa>/Pik3c3<tm1.1Fawa> PMID:21283715
- Pik3ca: Pik3ca<tm1Bvan>/Pik3ca<tm1Bvan> PMID:18449193
- Pikfyve: Pikfyve<tm1Tssk>/Pikfyve<tm1Tssk> PMID:23322734
- Pip4p1: Pip4p1<tm1(KOMP)Wtsi>/Pip4p1<tm1(KOMP)Wtsi> PMID:29644770
- Pkd1l1: Pkd1l1<rks>/Pkd1l1<rks> PMID:21307093
- Plcg1: Plcg1<tm1Gcrp>/Plcg1<tm1Gcrp> PMID:9096335; Plcg1<tm2Gcrp>/Plcg1<tm2Gcrp> PMID:9096335
- Plk1: Plk1<Gt(RRR358)Byg>/Plk1<Gt(RRR358)Byg> PMID:18794363
- Plk4: Plk4<tm1Jwd>/Plk4<tm1Jwd> PMID:11301255
- Pno1: Pno1<tm1Jwu>/Pno1<tm1Jwu> PMID:23029399
- Pnpla6: Pnpla6<tm1Blw>/Pnpla6<tm1Blw> PMID:12640454
- Poglut1: Poglut1<wsnp>/Poglut1<wsnp> PMID:15755804
- Polr1a: Polr1a<tm1b(EUCOMM)Hmgu>/Polr1a<tm1b(EUCOMM)Hmgu>
- Polr1d: Polr1d<em1(IMPC)J>/Polr1d<em1(IMPC)J>
- Polr3g: Polr3g<tm1Rgr>/Polr3g<tm1Rgr> PMID:32576691
- Pomt1: Pomt1<tm1Jec>/Pomt1<tm1Jec> PMID:15383666
- Pomt2: Pomt2<tm1Sstr>/Pomt2<tm1Sstr> PMID:24297939
- Pou2f1: Pou2f1<tm1Cav>/Pou2f1<tm1Cav> PMID:20876643
- Ppp1r35: Ppp1r35<tm1.1(KOMP)Vlcg>/Ppp1r35<tm1.1(KOMP)Vlcg> PMID:32628936
- Prickle1: Prickle1<tm1Nue>/Prickle1<tm1Nue> PMID:19706528
- Prmt1: Prmt1<Gt(U3BetaGeo)7.4.2Rul>/Prmt1<Gt(U3BetaGeo)7.4.2Rul> PMID:10848611
- Psmc3 (proteasome (prosome, macropain) 26S subunit, ATPase 3): Psmc3<tm1Aki>/Psmc3<tm1Aki> PMID:10945464
- Psmc4: Psmc4<tm1Aki>/Psmc4<tm1Aki> PMID:10945464
- Ptch1: Ptch1<tm1.1Bjw>/Ptch1<tm1.1Bjw> PMID:12872247
- Pten: Pten<m1un>/Pten<m1un> PMID:15755804
- Ptpn11: Ptpn11<tm1Paw>/Ptpn11<tm1Paw> PMID:9171349
- Ptprb: Ptprb<tm1Gdy>/Ptprb<tm1Gdy> PMID:17360632
- Qki: Qki<qk-k2>/Qki<qk-k2> PMID:3410318; Qki<qk-k2>/Qki<qk-kt4> PMID:3410318
- Rab10: Rab10<tm1Tax>/Rab10<tm1Tax> PMID:25860786
- Rab11a: Rab11a<tm1b(KOMP)Wtsi>/Rab11a<tm1b(KOMP)Wtsi>
- Rac1: Rac1<tm2Tyb>/Rac1<tm2Tyb> PMID:20689803
- Rad50 (RAD50 double strand break repair protein): Rad50<tm1Jpt>/Rad50<tm1Jpt> PMID:10377422
- Rad51 (RAD51 recombinase): Rad51<tm1Hst>/Rad51<tm1Hst> PMID:8943369
- Rad9a: Rad9a<tm1Lieb>/Rad9a<tm1Lieb> PMID:15282322
- Rad9b: Rad9b<tm1Lieb>/Rad9b<tm1Lieb> PMID:20842695
- Raf1: Raf1<tm1Ulb>/Raf1<tm1Ulb> PMID:11296227; Raf1<tm1Zim>/Raf1<tm1Zim> PMID:9767153
- Rangap1 (RAN GTPase activating protein 1): Rangap1<Gt(U3neo)1B6Rul>/Rangap1<Gt(U3neo)1B6Rul> PMID:8314081
- Rapgef2 (Rap guanine nucleotide exchange factor (GEF) 2): Rapgef2<tm1.1Tkat>/Rapgef2<tm1.1Tkat> PMID:17826737
- Rasa1: Rasa1<tm1Paw>/Rasa1<tm1Paw> PMID:7477259
- Rbbp8 (retinoblastoma binding protein 8, endonuclease): Rbbp8<tm1Whl>/Rbbp8<tm1Whl> PMID:15831459
- Rbl2: Rbl2<tm1Mru>/Rbl2<tm1Mru> PMID:9806916
- Rbm19: Rbm19<Gt(XC768)Byg>/Rbm19<Gt(XC768)Byg> PMID:19087264
- Rdh10 (retinol dehydrogenase 10 (all-trans)): Rdh10<tm1d(KOMP)Wtsi>/Rdh10<tm1d(KOMP)Wtsi> PMID:22319578
- Rev3l: Rev3l<tm1Kaji>/Rev3l<tm1Kaji> PMID:11260255
- Rnaseh1: Rnaseh1<tm1Crh>/Rnaseh1<tm1Crh> PMID:12667461
- Rnf111: Rnf111<Gt(Betageo)1Vep>/Rnf111<Gt(Betageo)1Vep> PMID:11298452
- Rnf2: Rnf2<tm1Mvl>/Rnf2<tm1Mvl> PMID:12589020
- Rnpc3: Rnpc3<tm1b(EUCOMM)Wtsi>/Rnpc3<tm1b(EUCOMM)Wtsi> PMID:30254136
- Rpl38 (ribosomal protein L38): Rpl38<Ts>/Rpl38<Ts> PMID:7373273
- Rspo3: Rspo3<tm1Okam>/Rspo3<tm1Okam> PMID:16963017; Rspo3<tm1.2Jcob>/Rspo3<tm1.2Jcob> PMID:22610508; Rspo3<tm1.1Arte>/Rspo3<tm1.1Arte> PMID:18842812
- s2ga: s2ga/s2ga PMID:15755804
- Sall4: Sall4<Gt(XE027)Byg>/Sall4<Gt(XE027)Byg> PMID:18781635; Sall4<Gt(RRC044)Byg>/Sall4<Gt(RRC044)Byg> PMID:18781635; Sall4<Gt(W097E01)Flo>/Sall4<Gt(W097E01)Flo> PMID:18781635
- Sbds (SBDS ribosome maturation factor): Sbds<tm1Jrom>/Sbds<tm1Jrom> PMID:16914746
- Sbno1: Sbno1<tm1.1Hssk>/Sbno1<tm1.1Hssk> PMID:28401892
- Sdhaf2: Sdhaf2<em1(IMPC)J>/Sdhaf2<em1(IMPC)J>
- Sdhd: Sdhd<tm1Jlob>/Sdhd<tm1Jlob> PMID:15572694
- Secisbp2: Secisbp2<tm1a(EUCOMM)Wtsi>/Secisbp2<tm1a(EUCOMM)Wtsi> PMID:24274065
- Sepsecs (Sep (O-phosphoserine) tRNA:Sec (selenocysteine) tRNA synthase): Sepsecs<tm1Usch>/Sepsecs<tm1Usch> PMID:34794077
- Ska2: Ska2<tm1b(KOMP)Wtsi>/Ska2<tm1b(KOMP)Wtsi>
- Slc25a19: Slc25a19<tm1Mjl>/Slc25a19<tm1Mjl> PMID:17035501
- Slc30a1: Slc30a1<tm1Gka>/Slc30a1<tm1Gka> PMID:15452870
- Slc33a1 (solute carrier family 33 (acetyl-CoA transporter), member 1): Slc33a1<tm1.1Lpu>/Slc33a1<tm1.1Lpu> PMID:24828632
- Slc34a2: Slc34a2<tm1Khan>/Slc34a2<tm1Khan> PMID:19233126
- Slc8a1: Slc8a1<tm1Hssh>/Slc8a1<tm1Hssh> PMID:11211878; Slc8a1<tm1Hssh>/Slc8a1<tm1Hssh> PMID:12754417
- Smad2: Smad2<tm1Cxd>/Smad2<tm1Cxd> PMID:9689088
- Smad4: Smad4<tm1Cxd>/Smad4<tm1Cxd> PMID:9520423; Smad4<tm1Mak>/Smad4<tm1Mak> PMID:9420335
- Smarca5 (SNF2 related chromatin remodeling ATPase 5): Smarca5<tm1Ais>/Smarca5<tm1Ais> PMID:14617767
- Smg1: Smg1<Gt(RRT449)Byg>/Smg1<Gt(RRT449)Byg> PMID:20566848
- Smn1: Smn1<tm1Cdid>/Smn1<tm1Cdid> PMID:21249120; Smn1<tm2Cdid>/Smn1<tm2Cdid> PMID:21249120
- Snai1: Snai1<tm2.1Grid>/Snai1<tm2.1Grid> PMID:16397867
- Snapc2: Snapc2<em1(IMPC)J>/Snapc2<em1(IMPC)J>
- Spint1: Spint1<tm1Hk>/Spint1<tm1Hk> PMID:15964823
- Sptssa: Sptssa<tm1b(KOMP)Wtsi>/Sptssa<tm1b(KOMP)Wtsi>
- Srrt: Srrt<tm1Bfk>/Srrt<tm1Bfk> PMID:18086880
- Ss18: Ss18<tm1Adg>/Ss18<tm1Adg> PMID:16926188
- Strn3: Strn3<tm1b(KOMP)Wtsi>/Strn3<tm1b(KOMP)Wtsi>
- Sumo2: Sumo2<tm1Weiy>/Sumo2<tm1Weiy> PMID:24891386
- Suz12: Suz12<Gt(Betageo)1Khe>/Suz12<Gt(Betageo)1Khe> PMID:15385962
- T (brachyury, T-box transcription factor T): T<1Or>/T<1Or> PMID:1218735; T<2Or>/T<2Or> PMID:1218735; T<3Or>/T<3Or> PMID:1218735; 3 more
- t6ga: t6ga/t6ga PMID:15755804
- Taf12: Taf12<em1(IMPC)Mbp>/Taf12<em1(IMPC)Mbp> PMID:38593904
- Taf13 (TATA-box binding protein associated factor 13): Taf13<em1(IMPC)J>/Taf13<em1(IMPC)J> PMID:38593904
- Taf5: Taf5<em1(IMPC)J>/Taf5<em1(IMPC)J> PMID:38593904
- Tal1 (T cell acute lymphocytic leukemia 1): Tal1<tm1Wehi>/Tal1<tm1Wehi> PMID:7624372; Tal1<tm2Wehi>/Tal1<tm2Wehi> PMID:10572089
- Tasor: Tasor<MommeD6>/Tasor<MommeD6> PMID:19099580
- Tbp: Tbp<tm1Idvd>/Tbp<tm1Idvd> PMID:12411709
- Tbx20: Tbx20<tm1.1Sev>/Tbx20<tm1.1Sev> PMID:15843407; Tbx20<tm1Akis>/Tbx20<tm1Akis> PMID:15901664
- Tbx5: Tbx5<tm1.1Jse>/Tbx5<tm1.1Jse> PMID:11572777; Tbx5<tm1Jse>/Tbx5<tm1Jse> PMID:16870172
- Tdg: Tdg<tm1.1Abc>/Tdg<tm1.1Abc> PMID:21722948
- Tenm4: Tenm4<l7Rn3-2R>/Tenm4<l7Rn3-2R> PMID:15489520; Tenm4<l7Rn3-1R>/Tenm4<l7Rn3-1R> PMID:15489520
- Tgs1: Tgs1<tm1.2Jkr>/Tgs1<tm1.2Jkr> PMID:22982455
- Thbd: Thbd<tm2Rdr>/Thbd<tm2Rdr> PMID:12579195; Thbd<tm1Rdr>/Thbd<tm1Rdr> PMID:7846065
- Timm22: Timm22<tm1b(KOMP)Wtsi>/Timm22<tm1b(KOMP)Wtsi>
- Tjp2: Tjp2<tm1Whun>/Tjp2<tm1Whun> PMID:18172007
- Tln1 (talin 1): Tln1<tm1Crit>/Tln1<tm1Crit> PMID:11084655; Tln1<tm3Crit>/Tln1<tm3Crit> PMID:11084655
- Tmem41b: Tmem41b<Gt(OST208407)Lex>/Tmem41b<Gt(OST208407)Lex> PMID:30352685
- Tmod1 (tropomodulin 1): Tmod1<tm1Vmf>/Tmod1<tm1Vmf> PMID:14657235
- Tmx2: Tmx2<tm1.1(KOMP)Vlcg>/Tmx2<tm1.1(KOMP)Vlcg>
- Topbp1: Topbp1<tm1.2Dsh>/Topbp1<tm1.2Dsh> PMID:21149450; Topbp1<tm1.1Zqw>/Topbp1<tm1.1Zqw> PMID:23950734
- Tpk1: Tpk1<em1(IMPC)J>/Tpk1<em1(IMPC)J>
- Tpx2: Tpx2<Gt(D028B03)Wrst>/Tpx2<Gt(D028B03)Wrst> PMID:22266221
- Trim28 (tripartite motif-containing 28): Trim28<MommeD9>/Trim28<MommeD9> PMID:19099580; Trim28<chatwo>/Trim28<chatwo> PMID:22110054; Trim28<chatwo>/Trim28<tm1.2Ipc> PMID:22110054
- Trim71: Trim71<Gt(H004C06)Wrst>/Trim71<Gt(H004C06)Wrst> PMID:25883935
- Trpm7: Trpm7<tm1Agry>/Trpm7<tm1Agry> PMID:21045827
- Tsg101: Tsg101<tm1Mak>/Tsg101<tm1Mak> PMID:11172041
- Ttc4: Ttc4<em1(IMPC)Bay>/Ttc4<em1(IMPC)Bay>
- Ttyh1: Ttyh1<tm1Tohe>/Ttyh1<tm1Tohe> PMID:20568244
- Tubg1: Tubg1<tm1Sts>/Tubg1<tm1Sts> PMID:15893303
- Txn1: Txn1<tm1Mmt>/Txn1<tm1Mmt> PMID:8812119
- Txnrd1: Txnrd1<tm1.1Marc>/Txnrd1<tm1.1Marc> PMID:15713651; Txnrd1<tm1.1Ees>/Txnrd1<tm1.1Ees> PMID:17697936
- Ube2m: Ube2m<tm1.1(KOMP)Wtsi>/Ube2m<tm1.1(KOMP)Wtsi>
- Ubr4: Ubr4<tm1.1Ytkw>/Ubr4<tm1.1Ytkw> PMID:23431188
- Ubtf: Ubtf<tm1.2Tmss>/Ubtf<tm1.2Tmss> PMID:25121932
- Ugdh: Ugdh<lzme>/Ugdh<lzme> PMID:14505572; Ugdh<lzme>/Ugdh<lzme> PMID:15755804
- Uhrf1: Uhrf1<tm1Hko>/Uhrf1<tm1Hko> PMID:17994007
- Unc5b: Unc5b<tm1Matl>/Unc5b<tm1Matl> PMID:15510105
- Urb1: Urb1<em1Jil>/Urb1<em1Jil> PMID:36890225
- Usp36: Usp36<Gt(EUCE00141e03)Hmgu>/Usp36<Gt(EUCE00141e03)Hmgu> PMID:29273634
- Usp7: Usp7<tm1Wgu>/Usp7<tm1Wgu> PMID:19946331
- Vcl: Vcl<tm1Eda>/Vcl<tm1Eda> PMID:9486805
- Vps26a: Vps26a<Tg(HB58)Cos>/Vps26a<Tg(HB58)Cos> PMID:1879343
- w3ga: w3ga/w3ga PMID:15755804
- Washc4: Washc4<em1(IMPC)J>/Washc4<em1(IMPC)J>
- Wls (wntless WNT ligand secretion mediator): Wls<tm1.2Whsu>/Wls<tm1.2Whsu> PMID:21246653
- Xrcc3: Xrcc3<em4Mjn>/Xrcc3<em4Mjn> PMID:34601382; Xrcc3<em2Mjn>/Xrcc3<em2Mjn> PMID:34601382; Xrcc3<tm1b(KOMP)Mbp>/Xrcc3<tm1b(KOMP)Mbp> PMID:34601382
- Ylpm1: Ylpm1<tm1b(KOMP)Wtsi>/Ylpm1<tm1b(KOMP)Wtsi>
- Ywhaq: Ywhaq<Gt(RRR746)Byg>/Ywhaq<Gt(RRR746)Byg> PMID:17145769
- Zc3h4: Zc3h4<em1(IMPC)Mbp>/Zc3h4<em1(IMPC)Mbp> PMID:33246328
- Zeb2 (zinc finger E-box binding homeobox 2): Zeb2<tm1.2Yhi>/Zeb2<tm1.2Yhi> PMID:12522767
- Zfp407: Zfp407<em1(IMPC)J>/Zfp407<em1(IMPC)J>
- Zfp568: Zfp568<chato>/Zfp568<chato> PMID:15755804; Zfp568<chato>/Zfp568<chato> PMID:18701545; Zfp568<Gt(RRU161)Byg>/Zfp568<Gt(RRU161)Byg> PMID:18701545; 1 more
- Zfp597: Zfp597<tm1Hnawa>/Zfp597<tm1Hnawa> PMID:19968752
- Zic3: Zic3<tm1Bca>/Zic3<tm1Bca> PMID:16397896; Zic3<tm1Bca>/Y PMID:16397896

Further genes annotated to more specific terms (18):
Padi6 Hsf1 Scarb1 Bmi1 Racgap1 Cttn Hmcn1 Kmt5a Tyr Dppa3 Rgs14 Tle6 Skil Cdk1 Ddx20 Cdc20 Ambp Atp6v0c
